# Progressive supranuclear palsy

Organism: Homo sapiens
Source: Harmonizome dataset GWAS Catalog SNP-Phenotype Associations
Set type: phenotype
Association: gene-phenotype associations by manual GWAS curation
Measurement: genetic association by data aggregation from genome-wide association and other genetic association studies

A movement disease characterized by serious and progressive problems with control of gait and balance, along with complex eye movement and thinking problems. It involves gradual deterioration and death of specific volumes of the brain. (Human Disease Ontology, DOID_678)

Genes (7):
MAPT, MOBP, IRF4, EIF2AK3, STX6, CD8B, SLCO1A2

Link: https://www.ebi.ac.uk/gwas/search?query=Progressive supranuclear palsy
